Organism: Danio rerio
Source: Alliance of Genome Resources disease annotations
Further genes annotated only to more specific terms: 441
Evidence codes: TAS traceable author statement

Associated genes (1):
- trmu (tRNA 5-methylaminomethyl-2-thiouridylate methyltransferase): implicated, TAS (zf3047) PMID:30137487

Disease: inner ear disease
An auditory system disease that is located in the part of the ear that contains organs of the senses of hearing and equilibrium.
Identifier: DOID:2952
Synonyms: inner ear diseases; Labyrinth Disease; labyrinth diseases; labyrinthine disease
Parent terms: is a auditory system disease
Child terms with annotated genes: sensorineural hearing loss (423); otosclerosis (17); vestibular disease (30); otitis interna (2); cochlear disease (5)
